Cell line expression cluster 48: Adipocytes & Endothelial cells - Angiogenesis
Homo sapiens, Human Protein Atlas

Genes (112):
ACVRL1 ADGRL4 ADTRP ANKRD1 ANKRD50 APBB2 APLN ARAP3 ARHGEF15 ATG4A BCL10 BCL6B BDP1 CALCRL CARD6 CARD8 CAVIN2 CCL14 CD9 CD93 CDH5 CDK17 CLDN11 CLEC14A CTTNBP2NL
DIPK2B DOCK4 DRP2 ECE1 ECSCR EFEMP1 EHD4 EMCN ENSG00000267140 ENSG00000284969 ENSG00000289491 EOGT EPB41L3 ESAM ESX1 EXOC6 FAM124B FBLIM1 FGD5 FKBP1A FLI1 FOCAD FZD4 GABBR2 GALNT1
GIMAP4 GIMAP8 GLCE GNAI2 GPR4 HTR1B HYAL2 ICAM2 ITGA10 ITGA5 KCTD12 KIAA1671 KLHL4 L3MBTL3 LIPG LOC128071545 LRRC70 LUZP1 LYVE1 MARCHF3 MMRN1 MMRN2 MSMP MSN MTUS1
MYCT1 NAV1 NHSL2 NOS3 NOX4 PEAR1 PECAM1 PLSCR4 PLXNA2 PLXNA4 PLXND1 PROCR PTPRB RASIP1 ROBO4 S1PR1 SCARF1 SEC14L1 SEMA3F SNRK SOX7 SPACDR SULT1B1 SUSD5 TEK
TERT TFPI TIE1 TIPE3 TMEM217 TNFSF18 TNFSF4 UHRF2 VEPH1 VWF WDFY3 ZNG1F
